Phenotype: primitive hemopoiesis
Species: Danio rerio
Database: ZFIN single-gene phenotypes, by affected structure or process
Description: A first transient wave of blood cell production that, in vertebrates, gives rise to erythrocytes (red blood cells) and myeloid cells.
Identifier: GO:0060215
Synonyms: primitive haematopoiesis; primitive haemopoiesis
Parent terms: is a embryonic hemopoiesis
Child terms with annotated genes: hemangioblast cell differentiation (3); primitive erythrocyte differentiation (12)
Aspect: biological process

Genes whose perturbation gives this phenotype (30):
- arhgef3 (Rho guanine nucleotide exchange factor 3): (absent) la2Tg + MO1-arhgef3 ZDB-PUB-160411-7
- c1ql4l (complement component 1, q subcomponent-like 4 like): (disrupted) WT + MO1-c1ql4l ZDB-PUB-080610-2
- tet2 (tet methylcytosine dioxygenase 2): (disrupted) AB + MO1-tet2 ZDB-PUB-140303-33
- ezh2 (enhancer of zeste 2 polycomb repressive complex 2 subunit): (decreased occurrence) ezh2<sa1199/sa1199>; nz117Tg ZDB-PUB-180223-19; (decreased occurrence) ezh2<sa1199/sa1199>; sd2Tg ZDB-PUB-180223-19; (decreased occurrence) ezh2<sa1199/sa1199>; i114Tg ZDB-PUB-180223-19; 1 more
- rpl5a (ribosomal protein L5a): (disrupted) AB + MO1-rpl5a ZDB-PUB-160311-5
- gata1a (GATA binding protein 1a): (disrupted) gata1a<m651/m651> ZDB-PUB-091023-68; (disrupted) gata1a<hg2/+>; gata1a<m651/+> ZDB-PUB-091023-68; (disrupted) gata1a<hg2/hg2> ZDB-PUB-091023-68; 2 more
- epor (erythropoietin receptor): (disrupted) WT + MO1-epor + MO2-epor ZDB-PUB-070629-22
- aggf1 (angiogenic factor with G-patch and FHA domains 1): (process quality) AB + MO1-aggf1 ZDB-PUB-140113-10
- mta3 (metastasis associated 1 family, member 3): (disrupted) WT + MO1-mta3 ZDB-PUB-091101-28; (disrupted) WT + MO2-mta3 ZDB-PUB-091101-28
- nop10 (NOP10 ribonucleoprotein homolog (yeast)): (disrupted) nop10<hi2578Tg/hi2578Tg> ZDB-PUB-110920-38
- eaf1 (ELL associated factor 1): (process quality) AB + MO3-eaf1 ZDB-PUB-140321-9
- sox17 (SRY-box transcription factor 17): (disrupted) WT + MO4-sox17 ZDB-PUB-110713-14
- npas4l (neuronal PAS domain protein 4 like): (arrested) npas4l<s5/s5> ZDB-PUB-111205-10; (arrested) npas4l<sm0/sm0> ZDB-PUB-111205-10; (disrupted) npas4l<sm0/sm0> ZDB-PUB-111205-10
- ak3 (adenylate kinase 3): (absent) la2Tg + MO1-ak3 ZDB-PUB-160411-7
- drll.3 (draculin-like, tandem duplicate 3): (process quality) sd2Tg + MO1-drll.3 ZDB-PUB-140724-10
- jmjd1cb (jumonji domain containing 1Cb): (absent) la2Tg + MO3-jmjd1cb ZDB-PUB-160411-7
- ago2 (argonaute RISC catalytic component 2): (disrupted) ago2<ya100/ya100> ZDB-PUB-110701-1
- gfi1aa (growth factor independent 1A transcription repressor a): (disrupted) WT + MO2-gfi1aa ZDB-PUB-160310-16
- glrx5 (glutaredoxin 5 homolog (S. cerevisiae)): (disrupted) glrx5<t22802/t22802> ZDB-PUB-050825-2
- rps24 (ribosomal protein S24): (disrupted) AB + MO1-rps24 ZDB-PUB-140906-5
- smarca1 (SNF2 related chromatin remodeling ATPase 1): (decreased occurrence) TU + MO1-smarca1 ZDB-PUB-140101-31; (decreased occurrence) TU + MO2-smarca1 ZDB-PUB-140101-31
- stat5a (signal transducer and activator of transcription 5a): (disrupted) WT + MO1-stat5a + MO2-stat5a ZDB-PUB-070629-22
- birc5b (baculoviral IAP repeat containing 5b): (disrupted) la781Tg + MO5-birc5b ZDB-PUB-090123-11
- rps29 (ribosomal protein S29): (disrupted) rps29<hi2903Tg/hi2903Tg> ZDB-PUB-111130-7
- kat8 (lysine acetyltransferase 8): (decreased occurrence) TU + MO1-kat8 ZDB-PUB-140101-31
- hoxd4a (homeobox D4a): (disrupted) AB + MO1-hoxd4a ZDB-PUB-130416-9
- rnf145b (ring finger protein 145b): (absent) la2Tg + MO1-rnf145b ZDB-PUB-160411-7
- kat5a (lysine acetyltransferase 5a): (increased occurrence) TU + MO1-kat5a ZDB-PUB-140101-31
- hdac9b (histone deacetylase 9b): (decreased occurrence) TU + MO1-hdac9b ZDB-PUB-140101-31
- kdm6bb (lysine demethylase 6B b): (disrupted) WT + MO5-kdm6bb ZDB-PUB-180130-15; (disrupted) WT + MO6-kdm6bb ZDB-PUB-180130-15

Further genes annotated to more specific terms (12):
adnp2a, cdan1, chrac1, cicb, etv5a, gon4lb, hif1al, klf17, klf3, klf6a, osr1, slc25a37
